# ORC5

Organism: Homo sapiens
Source: miEAA, NPInter mature

microRNAs (10):
- hsa-miR-186-3p
- hsa-miR-100-5p
- hsa-miR-340-5p
- hsa-miR-300
- hsa-miR-499a-3p
- hsa-miR-381-3p
- hsa-miR-5688
- hsa-miR-182-3p
- hsa-miR-410-3p
- hsa-miR-495-3p
